# positive regulation of response to wounding

Organism: Homo sapiens
Source: Harmonizome dataset GO Biological Process Annotations 2015
Set type: biological process

Any process that activates or increases the frequency, rate or extent of response to wounding. (Gene Ontology, GO_1903036)

Genes (135):
- IL6ST (interleukin 6 cytokine family signal transducer)
- MYLK (myosin light chain kinase)
- TLR7 (toll like receptor 7)
- AGTR1 (angiotensin II receptor type 1)
- TGFBR2 (transforming growth factor beta receptor 2)
- CCR2 (C-C motif chemokine receptor 2)
- TNF (tumor necrosis factor)
- SELP (selectin P)
- IL17A (interleukin 17A)
- ZP3 (zona pellucida glycoprotein 3)
- IL23A (interleukin 23 subunit alpha)
- SCARF1 (scavenger receptor class F member 1)
- HBEGF (heparin binding EGF like growth factor)
- TNIP1 (TNFAIP3 interacting protein 1)
- CX3CL1 (C-X3-C motif chemokine ligand 1)
- PLA2G7 (phospholipase A2 group VII)
- CTSS (cathepsin S)
- SOX15 (SRY-box transcription factor 15)
- IL18 (interleukin 18)
- PLEK (pleckstrin)
- CCL3 (C-C motif chemokine ligand 3)
- CLOCK (clock circadian regulator)
- TLR9 (toll like receptor 9)
- F2 (coagulation factor II, thrombin)
- NFE2L2 (NFE2 like bZIP transcription factor 2)
- SERPINE1 (serpin family E member 1)
- TNFSF11 (TNF superfamily member 11)
- F3 (coagulation factor III, tissue factor)
- HRG (histidine rich glycoprotein)
- VAMP7 (vesicle associated membrane protein 7)
- USF1 (upstream transcription factor 1)
- HRAS (HRas proto-oncogene, GTPase)
- IL21 (interleukin 21)
- FCER1A (Fc epsilon receptor Ia)
- F2R (coagulation factor II thrombin receptor)
- TAC1 (tachykinin precursor 1)
- IL6 (interleukin 6)
- CD36 (CD36 molecule (CD36 blood group))
- IL17C (interleukin 17C)
- FOXC2 (forkhead box C2)
- HPSE (heparanase)
- TNFSF4 (TNF superfamily member 4)
- TLR10 (toll like receptor 10)
- KLKB1 (kallikrein B1)
- RREB1 (ras responsive element binding protein 1)
- CD28 (CD28 molecule)
- IL1B (interleukin 1 beta)
- CCL24 (C-C motif chemokine ligand 24)
- THBS1 (thrombospondin 1)
- S100A9 (S100 calcium binding protein A9)
- JAK2 (Janus kinase 2)
- TLR4 (toll like receptor 4)
- MYOD1 (myogenic differentiation 1)
- NPY5R (neuropeptide Y receptor Y5)
- TGM2 (transglutaminase 2)
- IL17F (interleukin 17F)
- LTA (lymphotoxin alpha)
- IL17B (interleukin 17B)
- NLRP12 (NLR family pyrin domain containing 12)
- PLA2G2A (phospholipase A2 group IIA)
- ADRA2A (adrenoceptor alpha 2A)
- PTPRJ (protein tyrosine phosphatase receptor type J)
- EDNRA (endothelin receptor type A)
- IL12B (interleukin 12B)
- ARFGEF1 (ARF guanine nucleotide exchange factor 1)
- CD47 (CD47 molecule)
- ENPP4 (ectonucleotide pyrophosphatase/phosphodiesterase 4)
- PTGER4 (prostaglandin E receptor 4)
- STAT5A (signal transducer and activator of transcription 5A)
- NOD2 (nucleotide binding oligomerization domain containing 2)
- DMTN (dematin actin binding protein)
- KANK1 (KN motif and ankyrin repeat domains 1)
- FKBP1B (FKBP prolyl isomerase 1B)
- CNR1 (cannabinoid receptor 1)
- NTRK3 (neurotrophic receptor tyrosine kinase 3)
- FFAR2 (free fatty acid receptor 2)
- IDO1 (indoleamine 2,3-dioxygenase 1)
- IL17RA (interleukin 17 receptor A)
- RPS19 (ribosomal protein S19)
- IL15 (interleukin 15)
- PIK3CG (phosphatidylinositol-4,5-bisphosphate 3-kinase catalytic subunit gamma)
- ADORA2B (adenosine A2b receptor)
- ADORA3 (adenosine A3 receptor)
- ADAM8 (ADAM metallopeptidase domain 8)
- FFAR3 (free fatty acid receptor 3)
- AGT (angiotensinogen)
- INSL3 (insulin like 3)
- OSM (oncostatin M)
- STAT5B (signal transducer and activator of transcription 5B)
- PDE2A (phosphodiesterase 2A)
- S100A12 (S100 calcium binding protein A12)
- PTGS2 (prostaglandin-endoperoxide synthase 2)
- PTGER3 (prostaglandin E receptor 3)
- CCR7 (C-C motif chemokine receptor 7)
- IL33 (interleukin 33)
- IL33R (interleukin 33 receptor)
- WNT5A (Wnt family member 5A)
- IL17RC (interleukin 17 receptor C)
- CAPN3 (calpain 3)
- LBP (lipopolysaccharide binding protein)
- IL2 (interleukin 2)
- TLR3 (toll like receptor 3)
- HOPX (HOP homeobox)
- REG3A (regenerating family member 3 alpha)
- HYAL2 (hyaluronidase 2)
- PDPN (podoplanin)
- TLR2 (toll like receptor 2)
- APOH (apolipoprotein H)
- F12 (coagulation factor XII)
- SERPINF2 (serpin family F member 2)
- PRKCA (protein kinase C alpha)
- CREB3L3 (cAMP responsive element binding protein 3 like 3)
- FABP4 (fatty acid binding protein 4)
- GPRC5B (G protein-coupled receptor class C group 5 member B)
- S100A8 (S100 calcium binding protein A8)
- ANKRD42 (ankyrin repeat domain 42)
- EGFR (epidermal growth factor receptor)
- F7 (coagulation factor VII)
- TNFRSF11A (TNF receptor superfamily member 11a)
- THBD (thrombomodulin)
- PLG (plasminogen)
- OSMR (oncostatin M receptor)
- CPB2 (carboxypeptidase B2)
- C3 (complement C3)
- FCER1G (Fc epsilon receptor Ig)
- SNX4 (sorting nexin 4)
- MAPK13 (mitogen-activated protein kinase 13)
- ITGA2 (integrin subunit alpha 2)
- PRKCE (protein kinase C epsilon)
- ANO6 (anoctamin 6)
- TNFRSF1A (TNF receptor superfamily member 1A)
- VTN (vitronectin)
- VAMP8 (vesicle associated membrane protein 8)
- NDEL1 (nudE neurodevelopment protein 1 like 1)
- REG3G (regenerating family member 3 gamma)

Link: http://amigo.geneontology.org/amigo/term/GO:1903036
